Organism: Caenorhabditis elegans
Source: WormEnrichr library GO Biological Process AutoRIF
Set type: genes linked to the term through PubMed papers that mention both

Genes (41):
spp-1, sma-6, hsp-4, sem-5, abf-2, agef-1, crn-7, gap-2, crn-6, hbl-1, let-60, gsk-3, hsp-6, xbp-1, unc-101, lin-45, cnc-2, pcn-1, dbl-1, lin-14, arf-1, lin-3, daf-4, nhr-23, cye-1,
lin-41, daf-1, nlp-29, lin-28, lon-1, atf-6, nhr-60, sli-1, daf-12, lin-15B, pek-1, lin-29, daf-7, lin-15A, let-23, lys-7

Set: negative regulation of nematode larval development (GO:0061064)
